Gene list: TBX20 22080862 ChIP-Seq HEART Mouse
Species: Mus musculus
Database: Enrichr library ChEA 2022
Study: PMID:22080862
Set type: target genes near binding peaks of a transcription factor in ChIP experiments
Resource: https://maayanlab.cloud/chea3/

Genes (1589):
Aacs, Aadat, Abca3, Abca4, Abcc9, Abcg2, Abhd14b, Abhd2, Abhd6, Abi3, Abl1, Ablim1, Acacb, Acan, Acat1, Accs, Accsl, Acot13, Acox3, Acsf3, Acsl1, Acsm5, Actb, Actc1, Actg1,
Actn2, Actr1b, Acvr1, Acvrl1, Adam19, Adamts16, Adamts3, Adamts1, Adamtsl1, Adamtsl2, Adamtsl4, Adat2, Adcy1, Adcy4, Adcy6, Adcy7, Adcy8, Adipor2, Adora1, Adprhl1, Adra1b, Adrb1, Afap1l1, Afg2a, Agpat2,
Ahdc1, Ahi1, Aip, Ak1, Akap13, Akap8, Akna, Akt1, Aldh1a1, Aldh1l1, Aldh3a1, Alg14, Alg9, Alpk2, Alpl, Ambra1, Anapc13, Anapc7, Angel2, Angptl2, Ankdd1b, Ankrd1, Ankrd10, Ankrd17, Ankrd2,
Ankrd23, Ankrd28, Ankrd33, Ankzf1, Ano4, Anxa5, Aox1, Ap1ar, Ap3s1, Aph1b, Apobec2, Apobec4, Appl2, Aqp4, Arap3, Arhgap17, Arhgap20, Arhgap21, Arhgap26, Arhgap28, Arhgap31, Arhgap32, Arhgef12, Arhgef19, Arhgef2,
Arid1a, Arid2, Ark2c, Arl4a, Arl5c, Arl8a, Armc2, Arpc2, Arpc5l, Arrdc3, Artn, Asah1, Asap2, Asb15, Asb2, Ascc1, Asph, Asprv1, Atf6, Atf7ip, Atg4c, Atic, Atl3, Atoh8, Atp11a,
Atp13a3, Atp2a2, Atp6v0a4, Atp6v1d, Atp8a2, Atp8b1, Aurkaip1, Azi2, Azin1, B3galt5, B3gat2, Bach1, Bag3, Bahcc1, Baiap2l2, Banp, Bbs10, Bbs2, Bcat2, Bcl2l10, Bcl2l11, Bcl2l13, Bcl6, Bcl9l, Bdkrb2,
Bfsp2, Bhlhe40, Bhlhe41, Bin1, Bin3, Birc5, Blk, Bmf, Bmp1, Bmp10, Bmp4, Bmpr1b, Bmpr2, Bnip2, Boc, Brca1, Bsdc1, Btbd19, Btbd3, Btf3, Btg1, Btg2, C1ql1, C1qtnf9, C2cd2,
C2cd4a, C8b, Cabp2, Cabyr, Cacna1g, Calcrl, Camk2g, Cant1, Capg, Capn9, Capns1, Capza3, Capzb, Card11, Casp2, Casq2, Casr, Cbfa2t3, Cblb, Cbx2, Cbx6, Cbx8, Cc2d1b, Cc2d2a, Ccar1,
Ccdc14, Ccdc40, Ccdc54, Ccdc6, Ccdc63, Ccdc8, Ccdc80, Ccdc93, Ccl17, Ccl3, Ccnf, Ccnt1, Cct6a, Cd101, Cd160, Cd244a, Cd247, Cd300e, Cd96, Cdc123, Cdc25a, Cdc37, Cdc42ep1, Cdc42ep3, Cdc6,
Cdc7, Cdca2, Cdca4, Cdh1, Cdh15, Cdh16, Cdh2, Cdh26, Cdhr3, Cdk17, Cdk18, Cdk5rap1, Cdk8, Cdkl3, Cdkn1a, Cebpa, Celf2, Celsr1, Cenpf, Cep135, Cep152, Cep164, Cep72, Cep76, Cerk,
Cfl1, Cgnl1, Ch25h, Chchd3, Chchd6, Chd2, Chd9, Chit1, Chmp5, Chmp6, Chrac1, Chrna1, Chst11, Cimap1b, Cirbp, Cisd1, Cisd2, Cish, Clasp1, Clcn1, Clcn7, Clec14a, Clic4, Clic5, Clic6,
Clint1, Clip2, Clptm1, Cmya5, Cnot3, Cnot6l, Cntn2, Cntnap1, Cobll1, Cog1, Cog6, Cog7, Col11a2, Col17a1, Col22a1, Colq, Commd2, Coq6, Corin, Coro1a, Coro2b, Coro6, Cox18, Cox19, Cox5b,
Cpa4, Cpa6, Cpeb2, Cpeb4, Cplx1, Cpm, Cpne2, Cpsf2, Cpt1a, Cpxm2, Cr1l, Crebl2, Creld2, Crim1, Crispld2, Crmp1, Cryaa, Cryab, Csmd3, Cspg4, Cspg5, Csrnp1, Cst3, Cst8, Ctbs,
Ctcfl, Ctnna1, Ctnnb1, Ctsb, Ctsh, Cttnbp2nl, Cutc, Cux2, Cwc22, Cxcl14, Cxxc5, Cyb561, Cyb561d1, Cyb5r2, Cyb5r4, Cygb, Cyp17a1, Cyp39a1, Cyth1, Cyth3, Dab2ip, Dact3, Dapk2, Dbh, Dbt,
Dclre1b, Dcp1b, Dct, Ddit3, Ddit4, Ddost, Ddr1, Dek, Depdc1b, Derl1, Dgat2, Dgka, Dgkg, Dguok, Dhcr7, Cit, Dhdh, Dhh, Dhrs2, Hrh2, Dip2b, Dis3l, Dlg5, Dlgap4, Dnajc11,
Dnajc15, Dnajc17, Dnajc3, Dner, Dnmt3a, Dnttip2, Dock9, Dok5, Dot1l, Dpcd, Dph3, Dpy19l2, Dsg2, Dsn1, Dstn, Dtnb, Dtymk, Dusp1, Dusp14, Dusp6, Dync2h1, Dync2li1, E2f6, Ece2, Eef1a1,
Eeig2, Efhd2, Efna2, Efnb2, Efnb3, Egr3, Ehd4, Ehf, Eif3e, Eif3f, Eif4ebp1, Eif4ebp2, Eif4g2, Eif5a, Elf5, Elfn2, Elk4, Elmo1, Eln, Elovl5, Elovl6, Emilin2, Eml6, Emp1, Emp2,
Endou, Enkur, Enpp6, Ep300, Hlf, Nbl1, Epc2, Epha2, Epha3, Ephb1, Ephx1, Eps15l1, Eps8, Epsti1, Erap1, Ercc1, Espl1, Espn, Esyt2, Etfa, Etnk2, Ets1, Etv5, Exog, Extl3,
F3, Fabp3, Fabp4, Fadd, Fads3, Fam13c, Fam163b, Fam171b, Fam174b, Fam178b, Fam193a, Fam43a, Fam53a, Fam53b, Fam72a, Fam78a, Fam78b, Fanca, Fat1, Fat2, Fbn1, Fbn2, Fbxl16, Fbxl19, Fbxl20,
Fbxo32, Fbxo38, Fbxw7, Fbxw8, Fcho2, Fem1b, Fem1c, Fezf2, Ffar1, Fgd3, Fgd4, Fgf1, Fgf10, Fgf18, Fgf20, Fgf23, Fgf6, Fgf7, Fgl2, Fibp, Fignl1, Filip1, Filip1l, Fkbp10, Fkbp5,
Flnc, Fn1, Fntb, Fos, Foxa2, Foxc1, Foxc2, Foxe1, Foxk1, Foxn4, Foxp1, Frrs1, Frs2, Frs3, Fsd2, Fst, Fuca2, Fuz, Fxr1, Fxr2, Fxyd3, Fyn, G6pc3, Gabarap, Gabrb2,
Gad2, Gadl1, Gak, Galnt11, Galnt2, Gas6, Gata6, Gcgr, Gcnt1, Gde1, Gdf7, Gdnf, Gdpd2, Get4, Ggct, Ggcx, Gin1, Gins2, Git2, Gja4, Gja5, Gli2, Glipr2, Glud1, Glul,
Gmppb, Gmpr, Gnas, Gnrh1, Golga4, Golga5, Gorasp2, Gosr1, Got1, Got2, Gpcpd1, Gpr137, Gpr146, Gpr153, Gpr155, Gpr157, Gpr183, Gpr22, Gpr3, Gpr39, Gpr68, Gprc5a, Gprc5b, Gpx3, Gramd1b,
Grap, Grb10, Grb2, Grik4, Grk5, Grk6, Grn, Grpel1, Grxcr2, Gsk3a, Gsn, Gstm1, Gsto2, Gtf2e1, Gtf2i, Gtf3a, Gtf3c1, Gtf3c3, Gtpbp2, Gtsf1l, Gys1, Gzf1, Gzmk, Hace1, Hadh,
Hand2, Has3, Hbp1, Hdac4, Hdac5, Hdhd3, Hdlbp, Heatr1, Helb, Herc6, Herpud2, Hes2, Hexim2, Heyl, Hgfac, Hhat, Higd2a, Hint1, Hira, Hivep2, Hivep3, Hk2, Hkdc1, Hlcs, Hltf,
Hmcn1, Hnrnpa2b1, Hnrnpd, Hnrnpl, Hnrnpm, Hnrnpul1, Homer1, Cpd, Homer2, Hook2, Hopx, Hs1bp3, Hs3st3b1, Hs6st1, Hsf2, Hspa12a, Hspa4, Hspb7, Hspbap1, Htra2, Htra3, Hyal2, Ica1, Idh1, Idh2, Ier5l,
Ifitm1, Ifnar1, Ift122, Ift172, Ift54, Igf1r, Igf2r, Igfbp4, Igfbp7, Igfbpl1, Igsf21, Il13, Il15, Il15ra, Il1r2, Il31, Il33, Il6, Impa2, Impg2, Inf2, Ing1, Ing4, Ino80c, Ino80d,
Inpp5a, Insm1, Ints1, Ip6k2, Ip6k3, Iqgap1, Iqsec1, Irf2, Irf8, Irx5, Itga2, Itga3, Itgav, Itgb8, Itln1, Itpr1, Itpr2, Iyd, Jag1, Jak2, Jdp2, Jmjd7, Josd2, Jph2, Jup,
Kat2b, Katnal2, Kcna5, Kcnab1, Kcnb1, Kcne1, Kcne2, Kcnh2, Elk3, Kcnip2, Kcnj11, Kcnq1, Kcnq2, Kcns2, Kctd15, Kctd16, Kdm1a, Kdm2a, Kdsr, Kif1c, Kif26b, Kif5b, Kit, Klf13, Klhdc1,
Kpna6, Krt25, L3mbtl3, Lama5, Lamb3, Laptm4a, Lasp1, Lbh, Lcorl, Lctl, Ldb2, Ldb3, Lefty2, Lemd2, Lepr, Lgals8, Lgals9, Lgr4, Lgr6, Lgsn, Lhfpl4, Lifr, Lima1, Limch1, Limd1,
Lingo3, Llgl2, Lman1, Lmcd1, Lmf1, Lmna, Lmnb1, Lmod2, Lmx1b, Loxl2, Loxl4, Lpin1, Lpl, Lrch1, Lrig1, Lrp12, Lrp3, Lrpap1, Lrrc10, Lrrc15, Lrrc18, Lrrc2, Lrrc3, Lrrc3b, Lrrc49,
Lrrc66, Lrrfip1, Lrrtm3, Lrsam1, Lrtm1, Lsg1, Lsm3, Lsm4, Lss, Ltbp4, Ltv1, Luc7l, Lynx1, Lypd6b, Mad1l1, Mamstr, Manba, Map3k1, Map3k15, Map3k4, Map3k5, Map3k6, Map3k7, Map4k3, Map4k4,
Mapkapk2, Mapre2, Ebf3, Mars2, Mast4, Mat2b, Matr3, Max, Maz, Mb, Pcm1, Mbd2, Mbnl1, Mbnl2, Mc2r, Mcam, Mcat, Mccc1, Mcm3, Mdh1, Mecp2, Med15, Med30, Med6, Mef2a,
Mef2c, Mef2d, Meis1, Metap1, Metap2, Mex3b, Mfn2, Mfsd2a, Mgst2, Mgst3, Mical2, Mical3, Midn, Mitf, Mlf1, Mmp13, Mmp15, Mmp28, Mmrn2, Mnat1, Mnd1, Morc3, Mov10l1, Mpdz, Mpp7,
Mpped1, Mpzl1, Mrc2, Mreg, Mrpl17, Mrpl33, Mrpl36, Mrpl43, Mrpl44, Mrpl45, Mms19, Msl1, Mstn, Msx1, Mthfsd, Mtmr10, Mtmr14, Mtnr1a, Mtr, Mtss1, Muc6, Mxd4, Mxi1, Mybl2, Mybpc1,
Mybpc3, Mybphl, Myl12b, Myl2, Myl3, Myl4, Mylk4, Myo10, Myo16, Myo18b, Myo9b, Myot, Myoz2, Mypn, Myrip, Myzap, N4bp1, Nacc2, Naglu, Nampt, Nap1l5, Nat10, Nat8l, Nav1, Nav2,
Nbeal2, Nck2, Ncor2, Ndrg4, Ndst1, Ndufb7, Nebl, Neil2, Neil3, Nek7, Nell2, Nenf, Neurl1b, Nfatc2, Nfe2l2, Nfib, Nfic, Nfkb2, Nfu1, Nfyc, Nhej1, Ninj1, Ninj2, Nkpd1, Nmb,
Nmd3, Nnt, Nos1, Notch1, Npas2, Nppb, Npvf, Nr1d2, Nr1h4, Nr2c1, Nr2f2, Nr2f6, Nr3c1, Tec, Nr5a1, Nr5a2, Nrap, Nrbf2, Nrg1, Nrip3, Nrp1, Nrtn, Nsmaf, Nt5c2, Nt5e,
Ntn3, Ntrk3, Ntsr2, Nuak1, Nuak2, Nudcd3, Nufip1, Nup133, Nup155, Nup188, Nxn, Nxt1, Olfm1, Olfml2b, Opa1, Opn5, Id3, Orai2, Osr2, Otos, Otud1, Oxnad1, P2ry2, P4ha1, P4ha2,
Pabpc4, Pacsin2, Pacsin3, Padi6, Paf1, Palld, Palmd, Pan3, Pard6b, Park7, Parp1, Parp16, Parvg, Pax9, Pbld1, Pcbp2, Pcdh1, Pcdh12, Pcp4l1, Pdcd2, Pdcd4, Pde1a, Pde1c, Pde3a, Pde6d,
Pdgfb, Pdgfd, Pdhb, Pdia5, Pdk2, Pdk4, Pdlim1, Pdlim4, Pdlim5, Pdpk1, Pdxp, Pdzrn3, Pebp4, Pecam1, Peli1, Peli2, Per2, Pfdn1, Pfkfb3, Pfkp, Pgap3, Phactr1, Phactr2, Phactr3, Phc2,
Phf12, Phlda1, Phldb1, Phldb2, Phyhip, Pi4kb, Pik3c2b, Pik3ca, Pik3r4, Pim1, Pim3, Pink1, Pitpna, Pitpnm2, Pitpnm3, Pkhd1, Pkp2, Plcb4, Plch2, Pld5, Pld6, Plec, Plekha2, Plekha6, Plekhb1,
Plekhf1, Plekhf2, Plekhh1, Plekhj1, Plekhm1, Plekhm2, Plekho2, Plg, Plin2, Pln, Plxna2, Plxnd1, Pm20d1, Pnrc1, Podn, Polm, Polr2a, Polr2g, Rbp7, Polr3k, Pomt1, Pon1, Pop7, Pou3f1, Ppara, Ppard,
Pparg, Ppdpf, Pphln1, Ppil4, Ppip5k2, Ppp1r12b, Ppp1r14c, Ppp1r3b, Ppp1r3d, Ppp1r3g, Ppp2r1b, Ppp2r3a, Ppp2r5a, Ppp2r5c, Ppp4r2, Pramel12, Prdm5, Prkaa2, Prkag1, Prkag2, Prkar1a, Prkar1b, Prkca, Prkd1, Prkrip1,
Prm3, Prmt6, Prokr1, Prox1, Prpf18, Prr15l, Prr5, Psapl1, Psd2, Psd3, Psma1, Psma7, Psmb1, Psmf1, Ptgfrn, Ptgs1, Pth1r, Ptk2, Ptov1, Ptp4a3, Ptpn14, Ptpn2, Ptprb, Ptprf, Ptprm,
Ptprs, Pttg1ip, Pwwp2b, Pxdn, Pxk, Pmp22, Pygb, Pygo2, Pyroxd2, Pzp2, Qtrt1, R3hcc1, Rab11fip3, Rab20, Rab22a, Rab31, Rab3il1, Rab44, Rabgap1l, Rabggta, Rabl2, Rac2, Rad21, Rad52, Ralgapa2,
Ran, Rap1a, Rapgef1, Rapgef5, Raph1, Rarb, Rassf6, Rbbp6, Rbm20, Rbm24, Rbm4, Rbm5, Rbms1, Rbmxl2, Rcan2, Rcbtb1, Rcn3, Rcsd1, Rd3, Rdh13, Rdh14, Rer1, Rgma, Rgs1, Rgs12,
Rgs2, Rhobtb1, Rhof, Rhoq, Rictor, Riok1, Rlbp1, Rlf, Rnaseh2a, Rnd1, Rnf111, Rnf115, Zfp36, Rnf150, Rnf187, Rnf19a, Rnf39, Rnh1, Robo3, Rock1, Rpl23, Rpl27, Rpl8, Rpl9, Rplp0,
Rprd1a, Rps15a, Rps17, Rps4l, Rptor, Rrp15, Rsph1, Rspo3, Rspo4, Rtkn, Rtp1, Runx2, Rwdd2a, Ryr2, S100a14, Sack1a, Sardh, Sbf1, Scamp2, Scap, Cd36, Sccpdh, Scel, Scn10a, Scn3b,
Scn5a, Scnn1g, Scrn1, Scrt2, Scube1, Scube2, Scx, Sdc1, Sdc2, Sec14l1, Sec22a, Sec22b, Sec31a, Selenbp1, Selplg, Sema3d, Sema4c, Serbp1, Serinc5, Serpinb13, Serpinh1, Sertad2, Sertad4, Sesn1, Setd4,
Sf3a3, Sftpb, Sgk2, Sgsm2, Sh2d4b, Sh3bgr, Sh3bp2, Sh3gl2, Sh3pxd2a, Shb, Shkbp1, Shprh, Siah2, Siglec1, Sik1, Sipa1l1, Sirpa, Siva1, Six1, Slain2, Slc12a4, Slc14a2, Slc16a1, Slc16a3, Slc17a5,
Slc19a2, Slc1a4, Slc1a7, Slc22a23, Slc22a5, Slc25a28, Slc25a30, Slc25a31, Slc25a33, Slc25a44, Slc25a5, Slc26a4, Slc27a1, Slc27a4, Slc28a3, Slc2a1, Slc2a9, Slc30a2, Slc30a7, Slc35b1, Slc35d1, Slc35e1, Slc36a1, Slc37a4, Slc39a8,
Slc3a2, Slc41a1, Slc44a2, Slc44a3, Slc45a3, Slc46a2, Slc47a1, Slc4a3, Slc4a4, Rft1, Slc5a6, Slc5a8, Slc6a13, Slc75a1, Slc7a2, Slc8a1, Slc9a1, Slc9a2, Slco1c1, Slco3a1, Slco5a1, Sln, Smad2, Smad3, Smad4,
Smarcal1, Smarcb1, Smarcd1, Smoc1, Smo, Smox, Smtnl2, Smyd2, Snapc1, Snrk, Snrnp35, Snrpd3, Sntg2, Snx15, Snx19, Snx25, Snx29, Snx33, Snx6, Socs1, Socs7, Sorbs1, Xdh, Sox13, Sox6, Sox7,
Sp1, Sp140, Spag17, Spon2, Spryd3, Spsb1, Sptlc1, Sqstm1, Srd5a3, Srebf1, Srgap1, Srp19, Srp9, Srrm2, Sspn, Ssr3, Sstr1, Sstr4, St14, St6gal1, St7, Stag1, Stambp, Stap2, Stard13,
Stat5a, Stat5b, Stim1, Stk10, Stk17b, Stk24, Stk39, Stk4, Stk40, Stom, Ston1, Ston2, Stox2, Stx6, Stxbp1, Stxbp5, Sumf1, Sumo3, Sun1, Suox, Surf4, Susd2, Svip, Svop, Svopl,
Swap70, Syf2, Syn3, Syne2, Synpo, Synrg, Sys1, Syt3, Szt2, Tacc2, Taf5, Tanc2, Taok3, Tap2, Tbc1d10a, Tbc1d14, Tbc1d16, Tbc1d9b, Tbca, Tbx20, Tbx3, Tc2n, Tcap, Tcf7l1, Tcp11,
Tdp1, Tead1, Tes, Tet1, Tex2, Tex22, Tfrc, Tgfb2, Tgfbr2, Tgm2, Thap6, Thap7, Thbs1, Tigit, Timeless, Timp4, Tinf2, Tjp2, Tkt, Tle3, Tln2, Tm4sf1, Tm4sf4, Tm9sf3, Tm9sf4,
Tmbim6, Tmcc2, Tmed10, Tmed2, Tmem101, Tmem115, Tmem123, Tmem154, Tmem164, Tmem171, Tmem212, Tmem214, Tmem38b, Tmem41b, Tmem50a, Tmem63a, Tmem64, Tmem65, Tmem86a, Tmem89, Tmem97, Tmigd1, Tmod1, Tmprss11d, Tmsb10,
Tmtc2, Tnip3, Tnnt2, Tnr, Tnrc6b, Tomm34, Tpbg, Tpcn1, Tph2, Tpr, Tpra1, Tpt1, Tra2a, Traf1, Treh, Trib1, Trib2, Trim11, Trim14, Trim25, Trim27, Trim35, Trim52, Trim8, Trio,
Tsc22d3, Tsc22d4, Tspan14, Ttc1, Ttc39b, Ttc4, Ttll11, Ttll4, Ttll5, Tubb2b, Tulp4, Twf2, Txndc5, Tyw3, Uaca, Ube2e3, Ubl3, Ubr3, Uck2, Ufm1, Ugp2, Ulk4, Unc13c, Unc93b1, Urod,
Usp10, Usp13, Usp16, Usp28, Usp47, Vdac3, Vgll4, Vim, Vma22, Vps13d, Vps18, Vps25, Vps28, Vps41, Vps4a, Vps54, Vps8, Vsig1, Vwf, Wasf2, Wasf3, Wdr19, Wdr5, Wdr6, Wdr62,
Wfikkn2, Whrn, Wipf3, Wipi1, Wnt8b, Wsb2, Wwc2, Xbp1, Xcl1, Xpnpep1, Xpo6, Xpot, Ypel5, Ywhae, Ywhaz, Zbtb16, Zbtb42, Zbtb46, Zbtb7b, Zc3h12c, Zc3h4, Zc3h7b, Zcchc14, Zcchc24, Zfp36l1,
Zfp36l2, Zfpm1, Zfr, Zfyve1, Zhx1, Zhx3, Zmynd11, Zmynd8, Sp2, Zswim5, Zswim6
